renal tubule development
Danio rerio, FishEnrichr library Phenotype GeneRIF Predicted zscore

Set type: genes predicted for the term from their co-expression with genes already linked to it

Genes (118):
cnot8, cdc25b, arf5, galnt3, mych, pard6gb, stm, ddx39ab, smarcc1a, her7, ezh2, tbp, tbx16, tnpo2a, mtrex, cyp11a1.1, pwp2h, caprin2, smad5, pak4, mid1ip1l, vrtn, fzd7b, tdgf1, atp2b1a,
gna13b, elavl1a, hdac1, dtl, nanog, jmjd6, asb11, sox3, dkc1, snai1a, slc43a1a, nucleolin, irag2, spns1, hcfc1a, ruvbl1, sall4, prmt6, cfdp1, epb41l5, aurka, gspt1l, fbl, sae1, ror2,
wdr43, fdx1, porcnl, lnx2b, tjp3, sass6, ofd1, cdk2, bmb, brd2a, nipblb, gdf3, ctnna1, mylipa, rrm2, uhrf1, unga, mapk14a, elovl7b, ctnnb2, cdc6, ccnd1, st14a, ctcf, id1,
vangl2, snw1, esco2, ncapd2, sox19b, rac1a, cdt1, cdh1, rarab, cxcr4a, med24, racgap1, eomesa, desi2, ncaph, snu13b, axin1, cyp26a1, ctbp1, dnmt1, apela, acvr2ba, plk1, sp1, ajuba,
chd7, med27, smyd5, smarca4a, pnn, vox, aurkb, rbmx, ttk, fgfr1a, dvl2, tmprss4a, vgll4l, sox11b, znf574, pou5f3, tp53, ssrp1a
